Phenotype: abolished NETO in both daughter cells
Species: Schizosaccharomyces pombe
Database: PomBase single-locus phenotype annotations
Description: A cell polarity phenotype in which the switch from the monopolar to bipolar mode of cell growth (new end take-off; NETO) is abolished in both of the daughter cells formed as a result of the division of a mother cell in which NETO did not occur. Normally, growth begins at the old end and then becomes bipolar with similar timing in both daughter cells.
Identifier: FYPO:0007242
Synonyms: abolished cell growth mode switching, monopolar to bipolar, in both daughter cells; abolished NETO in both daughter cells during vegetative growth; abolished new end take-off in both daughter cells; abolished switch from monopolar to bipolar cell growth in both daughter cells
Parent terms: is a abnormal NETO in daughter cells

Genes whose perturbation gives this phenotype (2):
- gef1 (RhoGEF for Cdc42 (Gef1)): gef1delta (deletion, microscopy) PMID:31719163
- tea4 (tip elongation aberrant protein Tea4): tea4delta (deletion, microscopy) PMID:15809031
